Relations of Homo sapiens TYRP1 in curated interaction databases, through Pathway Commons

TYRP1 interacts with CIT (BioGRID) [PMID 31586073]; DCT (HPRD) [PMID 8040609]; GIPC1 (IntAct/BioGRID/HPRD) [PMID 11441007]; HSPA4 (BioGRID) [PMID 16354686]; RAB11A (BioGRID) [PMID 16354686]; RAB5A (BioGRID) [PMID 16354686]; RC3H1 (BioGRID) [PMID 26170170]; SEC22A (IntAct/BioGRID) [PMID 32296183]; TF (BioGRID) [PMID 16354686]; TYR (HPRD) [PMID 8040609, 14623273]; ZNF431 (IntAct/BioGRID) [PMID 28514442, 33961781].